primordial germ cell
Danio rerio, ZFIN single-gene phenotypes, by affected structure or process

A primordial germ cell is a diploid germ cell precursors that transiently exist in the embryo before they enter into close association with the somatic cells of the gonad and become irreversibly committed as germ cells.

Identifier: ZFA:0009288
Synonyms: PGC
Parent terms: is a germ line cell; is a motile cell; part of reproductive system
Aspect: zebrafish anatomy

Genes whose perturbation gives this phenotype (39):
- pum3 (pumilio RNA-binding family member 3): (decreased amount) WT + MO1-pum3 ZDB-PUB-090330-9
- ackr3b (atypical chemokine receptor 3b): (mislocalised) WT + MO3-ackr3b ZDB-PUB-080309-8; (positional polarity) er1Tg + MO3-ackr3b ZDB-PUB-080309-8; (mislocalised) er1Tg + MO3-ackr3b ZDB-PUB-080309-8; 1 more
- tbx16 (T-box transcription factor 16): (mislocalised) tbx16<b104/b104> (AB) ZDB-PUB-991112-1
- nanog (nanog homeobox): (increased amount) AB + MO1-nanog ZDB-PUB-160430-11; (mislocalised) AB + MO1-nanog ZDB-PUB-160430-11
- kif26ab (kinesin family member 26Ab): (decreased amount) ihb327Tg + MO1-kif26ab (AB) ZDB-PUB-220510-20
- arrb2b (arrestin, beta 2b): (mislocalised medially) AB + MO2-arrb2b + MO3-arrb2b ZDB-PUB-120718-26
- arrb2a (arrestin, beta 2a): (mislocalised medially) AB + MO1-arrb2a + MO2-arrb2a ZDB-PUB-120718-26
- sinhcaf (SIN3-HDAC complex associated factor): (decreased amount) sinhcaf<ihb655/ihb655>; ihb327Tg (AB) ZDB-PUB-220510-20; (decreased amount) sinhcaf<ihb655/ihb655> (AB) ZDB-PUB-220510-20
- chrd (chordin): (mislocalised) chrd<tm84/tm84> ZDB-PUB-991112-1
- tspan6 (tetraspanin 6): (spatial pattern) tspan6<tsu10ci/tsu10ci> ZDB-PUB-190803-9
- nanos1 (nanos homolog 1): (decreased amount) nanos1<zf3689/zf3689> (TU) ZDB-PUB-210815-3
- rpl10a (ribosomal protein L10a): (decreased amount) AB + MO1-rpl10a ZDB-PUB-191204-19; (decreased amount) AB + MO2-rpl10a ZDB-PUB-191204-19
- grip2a (glutamate receptor interacting protein 2a): (mislocalised) grip2a<p06ucal> ZDB-PUB-160217-1; (mislocalised) grip2a<p08ajug> ZDB-PUB-160217-1; (mislocalised) grip2a<t2800> ZDB-PUB-160217-1
- tdrd1 (tudor domain containing 1): (P granule decreased amount) tdrd1<fh244/fh244> ZDB-PUB-110713-60; (P granule increased distance primordial germ cell mitochondrion) tdrd1<fh244/fh244> ZDB-PUB-110713-60; (P granule physical object quality) tdrd1<fh244/fh244> ZDB-PUB-110713-60
- cftr (CF transmembrane conductance regulator): (mislocalised) cftr<scu101/scu101> (AB) ZDB-PUB-180624-4
- hsp90aa1.2 (heat shock protein 90 alpha family class A member 1, tandem duplicate 2): (mislocalised) hsp90aa1.2<mu9/mu9> (AB) ZDB-PUB-180227-1; (microtubule organizing center organization decreased process quality) hsp90aa1.2<mu10/mu10> (AB) ZDB-PUB-180227-1; (cell division decreased rate) hsp90aa1.2<mu9/mu9> (AB) ZDB-PUB-180227-1; 6 more
- ddx4 (DEAD-box helicase 4): (absent) ddx4<sa6158/sa6158> ZDB-PUB-140927-6; (vacuole increased amount) ddx4<sa6158/sa6158>; uc1Tg ZDB-PUB-140927-6
- bmp2b (bone morphogenetic protein 2b): (mislocalised) bmp2b<ta72a/ta72a> (TU) ZDB-PUB-991112-1
- tspan4a (tetraspanin 4a): (spatial pattern) tspan4a<tsu2cd/tsu2cd> ZDB-PUB-190803-9
- nanos3 (nanos homolog 3): (decreased amount) WT + MO1-nanos3 ZDB-PUB-011109-1; (mislocalised) WT + MO1-nanos3 ZDB-PUB-011109-1; (mislocalised) nanos3<fh49/+> (AB) ZDB-PUB-070413-7; 2 more
- nedd8 (NEDD8 ubiquitin like modifier): (decreased amount) nedd8<ihb1227/ihb1227> ZDB-PUB-201002-170
- igf1rb (insulin like growth factor 1b receptor): (misrouted) WT + MO1-igf1rb + MO2-igf1rb ZDB-PUB-070330-12; (decreased amount) WT + MO1-igf1rb + MO2-igf1rb ZDB-PUB-070330-12
- mir202 (microRNA 202): (spatial pattern) mir202<zf3308/zf3308> (AB) ZDB-PUB-191120-8; (decreased amount) mir202<zf3308/zf3308> (AB) ZDB-PUB-191120-8; (mislocalised) mir202<zf3308/zf3308> (AB) ZDB-PUB-191120-8; 1 more
- ambra1b (autophagy and beclin 1 regulator 1b): (decreased amount) ambra1b<ia36/ia36> ZDB-PUB-230429-46; (decreased amount) WT + MO1-ambra1b ZDB-PUB-230429-46; (decreased amount) WT + MO2-ambra1b ZDB-PUB-230429-46
- prmt5 (protein arginine methyltransferase 5): (decreased amount) prmt5<ihb1994/ihb1994> (AB) ZDB-PUB-190920-3; (mislocalised) prmt5<ihb1994/ihb1994> (AB) ZDB-PUB-190920-3
- sox32 (SRY-box transcription factor 32): (aggregated) sox32<ta56/ta56> ZDB-PUB-160913-16; (aggregated) s870Tg; s903Tg + MO2-sox32 ZDB-PUB-160913-16; (aggregated) WT + MO2-sox32 ZDB-PUB-160913-16
- tdrd6a (tudor domain containing 6a): (decreased amount) tdrd6a<mz0d6d7/+>; er1Tg ZDB-PUB-180808-17
- gnrh3 (gonadotropin-releasing hormone 3): (decreased amount) gnrh3<ihb605/ihb605> ZDB-PUB-191124-5
- ca15b (carbonic anhydrase 15b): (actin filament polymerization decreased occurrence) er1Tg; mu4Tg + MO1-ca15b ZDB-PUB-150407-4; (bleb assembly increased occurrence) WT + MO1-ca15b ZDB-PUB-150407-4; (mislocalised) er1Tg + MO1-ca15b ZDB-PUB-150407-4; 8 more
- dnd1 (DND microRNA-mediated repression inhibitor 1): (morphology) mu7Tg + MO1-dnd1 ZDB-PUB-171220-6; (absent) AB + MO2-dnd1 ZDB-PUB-171220-6; (cell motility decreased occurrence) WT + MO1-dnd1 ZDB-PUB-120702-14; 10 more
- pank2 (pantothenate kinase 2): (decreased amount) pank2<ubx1/ubx1> ZDB-PUB-221115-30
- trpa1b (transient receptor potential cation channel, subfamily A, member 1b): (decreased amount) trpa1b<sou18/sou18>; ihb327Tg (AB) ZDB-PUB-241127-12
- igf2bp3 (insulin like growth factor 2 mRNA binding protein 3): (decreased distribution) igf2bp3<la020659Tg/la020659Tg> ZDB-PUB-210703-41; (spatial pattern) igf2bp3<ws001/ws001> (TU) ZDB-PUB-210703-41; (decreased distribution) igf2bp3<ws001/ws001> (TU) ZDB-PUB-210703-41; 4 more
- cxcl12a (C-X-C motif chemokine ligand 12a): (mislocalised) er1Tg + MO3-cxcl12a ZDB-PUB-080309-8; (cell migration decreased occurrence) mu7Tg + MO4-cxcl12a ZDB-PUB-171220-6
- paf1 (PAF1 homolog, Paf1/RNA polymerase II complex component): (spatial pattern) paf1<z24/z24>; er1Tg ZDB-PUB-191201-2
- rgs14a (regulator of G protein signaling 14a): (mislocalised) WT + MO2-rgs14a ZDB-PUB-140723-6; (mislocalised) WT + MO1-rgs14a ZDB-PUB-140723-6; (mislocalised) er1Tg + MO1-rgs14a ZDB-PUB-140723-6
- stat3 (signal transducer and activator of transcription 3 (acute-phase response factor)): (decreased amount) WT + MO1-stat3 ZDB-PUB-230429-46
- tdrd7a (tudor domain containing 7 a): (P granule size) AB + MO2-tdrd7a ZDB-PUB-080602-9; (P granule size) AB + MO1-tdrd7a ZDB-PUB-080602-9
- cxcr4b (C-X-C motif chemokine receptor 4b): (mislocalised) WT + MO1-cxcr4b + MO3-cxcr4b ZDB-PUB-080309-8; (mislocalised) cxcr4b<t26035/t26035> ZDB-PUB-070523-28; (establishment of cell polarity decreased occurrence) mu2Tg + MO1-cxcr4b ZDB-PUB-150407-4; 4 more
